Organism: Homo sapiens
Source: Enrichr library Azimuth 2023
Set type: marker genes of a cell type
Resource: https://azimuth.hubmapconsortium.org/

Genes (9):
- BASP1 (brain abundant membrane attached signal protein 1)
- CCDC88A (coiled-coil and HOOK domain protein 88A)
- FCRL3 (Fc receptor like 3)
- HLA-DMB (major histocompatibility complex, class II, DM beta)
- KLHL6 (kelch like family member 6)
- RFTN1 (raftlin, lipid raft linker 1)
- RGS13 (regulator of G protein signaling 13)
- SEMA4A (semaphorin 4A)
- ZNF608 (zinc finger protein 608)

Gene set: Tonsil-L2-MBC-like Nonproli
